GO term: xanthophyll metabolic process
Species: Rattus norvegicus
Database: Gene Ontology annotations
Description: The chemical reactions and pathways involving xanthophylls, oxygen-containing carotenoids.
Identifier: GO:0016122
Synonyms: xanthophyll metabolism
Parent terms: is a carotenoid metabolic process
Child terms with annotated genes: xanthophyll biosynthetic process (1); xanthophyll catabolic process (1)
Aspect: biological process
Evidence codes: ISO sequence orthology

Genes annotated directly (1):
- Bco2 (beta-carotene oxygenase 2): acts upstream of or within, ISO

Further genes annotated to more specific terms (1):
- Rpe65 (retinoid isomerohydrolase RPE65)
